tetracycline
Homo sapiens, DSigDB

Evidence: text mining of abstracts

Genes named with it (74):
- ABCA1 (ATP binding cassette subfamily A member 1): PMID 20089521, 21861803, 23852539, 22798429, 21501686
- ACKR5 (atypical chemokine receptor 5): PMID 22958783, 23748101, 24671792, 24671792, 23566357, 23137391
- ASRGL1 (asparaginase and isoaspartyl peptidase 1): PMID 22358726, 23237854, 20584746, 24561265, 24041844
- ATP1A3 (ATPase Na+/K+ transporting subunit alpha 3): PMID 24215473, 24857729, 22021237, 23042127, 21864674
- ATP1B1 (ATPase Na+/K+ transporting subunit beta 1): PMID 23826102, 21113456, 23290001, 24152719, 23629701, 24501641
- ATP4A (ATPase H+/K+ transporting subunit alpha): PMID 22375169, 22720300, 19755966, 21371619, 20931423, 22046084
- ATP8A2 (ATPase phospholipid transporting 8A2): PMID 24267788, 23295927, 25077759, 21283610, 21572002, 21782012
- BBS9 (Bardet-Biedl syndrome 9): PMID 23340484, 20579496, 23869853, 22970565, 24659422, 22733519
- BCL2 (BCL2 apoptosis regulator): PMID 23270609, 21138522, 21424555, 21716954, 21432767, 20942963
- BMP2 (bone morphogenetic protein 2): PMID 20818491, 21959447, 23527344, 20309869, 21252414, 21252414
- CASP3 (caspase 3): PMID 21335597, 22943365, 21391128, 20527043, 23270609, 23017386
- CDCA7L (cell division cycle associated 7 like): PMID 22798367, 23384891, 20392916, 21990047, 21990047, 21626450
- CDKN2A (cyclin dependent kinase inhibitor 2A): PMID 21794839, 23630028, 24386508, 24477909, 24477909, 21054888
- CDT1 (chromatin licensing and DNA replication factor 1): PMID 21818389, 24831790, 22359677, 21685320, 23774624, 24480804
- CEACAM1 (CEA cell adhesion molecule 1): PMID 21261105, 23568426, 21367413, 22799755, 21997868
- CFB (complement factor B): PMID 24174719, 23803418, 24257255, 22594449, 23291917, 19671710
- CSF2 (colony stimulating factor 2): PMID 21439396, 21553474, 24701480, 21244328, 22250082, 23529866
- CSH1 (chorionic somatomammotropin hormone 1): PMID 20147647, 23043378, 21873379, 24349263, 22592341, 21714978
- CYLD (CYLD lysine 63 deubiquitinase): PMID 22260752, 22818024, 22786826, 23107502, 23701139, 24943757
- CYP2C8 (cytochrome P450 family 2 subfamily C member 8): PMID 20654143, 20951912, 20951912, 22847926, 21512411, 22984204
- CYREN (cell cycle regulator of NHEJ): PMID 24250865, 23691430, 22273117, 22111056, 20395929
- DDR2 (discoidin domain receptor tyrosine kinase 2): PMID 20339854, 23375937, 20978072, 20978072, 21616061, 21616061
- DENND2B (DENN domain containing 2B): PMID 23301102, 20141591, 24479575, 21220529, 23083127, 24586981
- DHFR (dihydrofolate reductase): PMID 24689431, 24582751, 20437157, 22500933, 24450054, 21046515
- EGFR (epidermal growth factor receptor): PMID 22699716, 20820817, 22426526, 24748906, 20089521, 22016507
- EPHB2 (EPH receptor B2): PMID 20339854, 21861803, 20395410, 23852539, 21698455, 21439396
- F9 (coagulation factor IX): PMID 24142271, 24242249, 20089521, 22833975, 21651982
- HBB (hemoglobin subunit beta): PMID 23983432, 22815894, 23422045, 21782948, 22090306
- HPD (4-hydroxyphenylpyruvate dioxygenase): PMID 22690876, 22782834, 23269553, 22433850, 23006750, 23042127
- IGFBP1 (insulin like growth factor binding protein 1): PMID 21832117, 21091251, 23297572, 22319007, 22319007, 24382376
- IGLL2P (immunoglobulin lambda like polypeptide 2, pseudogene): PMID 22723288, 21188333, 23409400, 23539437, 23043834
- IL6 (interleukin 6): PMID 22101000, 24992455, 23270609, 23568426, 21771657, 23144925
- INS (insulin): PMID 23544159, 22363422, 24859238, 21782948, 22546694, 23774624
- IRF1 (interferon regulatory factor 1): PMID 24935837, 22531515, 22531515, 24592420, 24441525, 21620427
- IRF6 (interferon regulatory factor 6): PMID 19937662, 23523650, 21182193, 23835040, 21494695
- KSR1 (kinase suppressor of ras 1): PMID 23638855, 22047057, 23798790, 20546690, 22023318, 19642018
- LDHA (lactate dehydrogenase A): PMID 20721258, 20455019, 23568426, 21350981, 22528072, 24502411
- LIF (LIF interleukin 6 family cytokine): PMID 22887082, 23824974, 23824974, 21669931, 21669931
- LNPEP (leucyl and cystinyl aminopeptidase): PMID 20089521, 21771851, 24592385, 19794060, 19794060, 21702076
- MAPK3 (mitogen-activated protein kinase 3): PMID 20700043, 20405006, 23800068, 24480804, 24480804
- MMP2 (matrix metallopeptidase 2): PMID 20667323, 23213434, 23121406, 23121406, 22136877, 21689755
- MMP9 (matrix metallopeptidase 9): PMID 22024822, 23727866, 19909341, 23824974, 23824974, 23213434
- MPO (myeloperoxidase): PMID 20117880, 24317481, 24753752, 20936531, 21350981, 22998689
- MTR (5-methyltetrahydrofolate-homocysteine methyltransferase): PMID 21956241, 21341265, 22475633, 21282105, 23204983, 23441623
- MYC (MYC proto-oncogene, bHLH transcription factor): PMID 21969595, 24675470, 21054888, 20405006, 24480804, 23376423
- NR3C1 (nuclear receptor subfamily 3 group C member 1): PMID 20146354, 21041642, 22363422, 20308375, 20308375
- OPTN (optineurin): PMID 20975912, 20357962, 20308375, 22258231, 24671792, 23566357
- PHETA1 (PH domain containing endocytic trafficking adaptor 1): PMID 20694973, 21809707, 22268921, 21940270, 23264453, 22133188
- PLAU (plasminogen activator, urokinase): PMID 24280420, 23269553, 23997178, 23983821, 23717608, 23717608
- PLXNA3 (plexin A3): PMID 23518643, 24288977, 23838056, 24432646, 23682325, 21782948
- PRDX2 (peroxiredoxin 2): PMID 19796688, 22941900, 23953027, 23611039, 21093594, 23290001
- PRF1 (perforin 1): PMID 23922014, 20735478, 24337146, 23184155, 21811613, 22520502
- PTH (parathyroid hormone): PMID 20499355, 21832117, 20950725, 20952514, 20090316
- RB1CC1 (RB1 inducible coiled-coil 1): PMID 22127589, 22701673, 24586981, 24072172, 24054305, 23292102
- RERE (arginine-glutamic acid dipeptide repeats): PMID 22868748, 20158229, 21133405, 24984233, 21815642, 21445627
- RHO (rhodopsin): PMID 24744608, 21420750, 22366479, 21432767, 23773177, 23748101
- RNASEH2A (ribonuclease H2 subunit A): PMID 21282105, 20214788, 20214788, 20214788, 22855946
- SDCBP (syndecan binding protein): PMID 23932077, 19914010, 20584746, 22713430, 24586981, 24054305
- SERPINB2 (serpin family B member 2): PMID 23236396, 23002099, 23002099, 23997178, 23997178, 24477909
- SERPINF2 (serpin family F member 2): PMID 20499633, 19911933, 20202346, 21955448, 24534509, 20971861
- SLC25A20 (solute carrier family 25 member 20): PMID 21377143, 22432258, 24779871, 20209195, 22655385, 21396756
- SLC7A1 (solute carrier family 7 member 1): PMID 22647195, 22619974, 20936531, 21059402, 22677481, 21831786
- SLC9A6 (solute carrier family 9 member A6): PMID 22082716, 20481235, 22100050, 22814463, 19616420, 22745670
- SNRPB (small nuclear ribonucleoprotein polypeptides B and B1): PMID 21570181, 21616591, 20555211, 23561494, 22459958, 24875881
- ST8: PMID 19912611, 22713430, 22541390, 23083127, 24586981, 20849461
- STX1A (syntaxin 1A): PMID 21558676, 23616449, 22919299, 23213293, 23571340, 23800597
- STX2 (syntaxin 2): PMID 23956764, 21558676, 23616449, 23616449, 23571340, 22168214
- SUMF2 (sulfatase modifying factor 2): PMID 21917347, 21269466, 22336337, 22884004, 22745670, 22577103
- TNF (tumor necrosis factor): PMID 24665368, 21153715, 22101000, 19699129, 19699129, 21267407
- TP53 (tumor protein p53): PMID 20549818, 23630028, 23236396, 24190282, 23434506, 20214788
- TRAPPC9 (trafficking protein particle complex subunit 9): PMID 20824651, 20850863, 19795218, 20499015, 23027468, 21822103
- TRPV6 (transient receptor potential cation channel subfamily V member 6): PMID 23734150, 23627669, 24910786, 24708594, 24112566
- TUBE1 (tubulin epsilon 1): PMID 21309084, 23262214, 21471284, 23271055, 20103599
- VEGFA (vascular endothelial growth factor A): PMID 21696760, 21252414, 20395410, 21451433, 22546694, 22546694
